Organism: Caenorhabditis elegans
Source: Alliance of Genome Resources disease annotations
Evidence codes: IEA electronic annotation

Associated genes (1):
- F57C9.6 (G-protein coupled receptors family 1 profile domain-containing protein): implicated via orthology, IEA based on OPN1LW (Hsa), Opn1mw (Mmu)

Disease: blue cone monochromacy
An achromatopsia that is characterized by severely impaired color discrimination, low visual acuity, nystagmus, photophobia due to the absence of functional long wavelength-sensitive and medium wavelength-sensitive cones in the retina and has material basis in alteration in the red (OPN1LW) and green (OPN1MW) visual pigment gene cluster on chromosome Xq28 or in the locus control region for the red and green pigment genes, located adjacent to and 5-prime of the pigment gene cluster.
Identifier: DOID:0050679
Synonyms: BCM; blue cone monochromatism; color blindness blue mono cone monochromatic type; CONE MONOCHROMATISM
Parent terms: is a X-linked recessive disease; is a achromatopsia
